# negative regulation of DNA damage checkpoint

Organism: Mus musculus
Source: Gene Ontology annotations
Aspect: biological process
Evidence codes: ISO sequence orthology

Any process that stops, prevents, or reduces the frequency, rate or extent of a DNA damage checkpoint.

Genes annotated directly (2):
- Brd4 (bromodomain containing 4): involved in, ISO
- Chek2 (checkpoint kinase 2): involved in, ISO

Further genes annotated to more specific terms (1):
Ppp1r10

Identifier: GO:2000002
Parent terms: is a negative regulation of cell cycle checkpoint; is a regulation of DNA damage checkpoint
Regulates: negatively regulates DNA damage checkpoint signaling
Child terms with annotated genes: negative regulation of mitotic DNA damage checkpoint (1)
